Organism: Homo sapiens
Source: Enrichr library Rare Diseases AutoRIF ARCHS4 Predictions
Set type: genes associated with a disease
Resource: https://amp.pharm.mssm.edu/geneshot/

Genes (200):
A1CF, AADAC, ABCB4, ABCG8, ACAA1, ACOX2, ACSL1, ACSM2A, ACSM2B, ACSM5, ADH1A, ADH1C, ADH6, AFM, AGT, AGXT, AGXT2, AKR1C4, AKR7A3, ALB, ALDH2, ALDH4A1, AMBP, ANG, ANGPTL3,
ANPEP, AOX1, APCS, APOA5, APOC1, APOC2, APOC3, APOC4-APOC2, APOH, ARG1, ARHGEF10L, ASGR2, ASL, BAAT, BCL3, BHMT2, C1orf115, C1RL, C1S, C2, C3, C3P1, C4A, C4B, C4BPA,
C5, C6, C8A, C8B, C9, CCL15-CCL14, CES1, CES2, CFB, CFH, CFHR2, CFHR3, CFHR4, CFHR5, CHMP4B, CPB2, CREB3L3, CTSZ, CYP27A1, CYP2A6, CYP2C18, CYP2C8, CYP2C9, CYP2D6, CYP2E1,
CYP2J2, CYP4A11, CYP4F12, CYP4F2, CYP8B1, DPYS, EHHADH, ENTPD5, EPHX1, F11, F13B, F2, F7, F9, FABP1, FCGRT, FGA, FGB, FGG, FGL1, FMO3, FMO5, FTCD, FURIN, G6PC1,
GAA, GBP7, GJB1, GLYCTK, GRINA, GRN, GYS2, H6PD, HAO1, HAO2, HGD, HNF4A, HP, HPD, HPN, HPR, HPX, HRG, HSD17B6, IL13RA1, INHBC, ITIH1, ITIH3, ITIH4, KHK,
KNG1, LAMP1, MAN2B1, MAT1A, MBL2, MGAT1, MGAT4B, MST1, MTND4P20, MTTP, NAT2, NR1H4, NR1I2, NUCB1, OGFR, ORM1, ORM2, OSGIN1, OTC, PAH, PC, PCK1, PCK2, PLA2G12B, PLG,
PLGLB2, PON1, POR, PROC, PRODH2, PSAP, RP4-608O15.3, RP5-966M1.6, RXRA, SAA4, SDS, SEC16B, SELENOP, SEPHS2, SERPINA1, SERPINA4, SERPINC1, SERPIND1, SERPINF2, SLC22A1, SLC22A7, SLC25A47, SLC27A2, SLC28A1, SLC2A2,
SLC38A3, SLC39A14, SLCO1B1, SLCO2B1, SPSB1, SQOR, TAT, TDO2, TF, TGOLN2, TMBIM1, TMEM127, TMEM176A, TMPRSS6, TMT1A, TNIP1, TOM1, UGT1A3, UGT1A4, UGT2B10, UGT2B4, UGT2B7, UROC1, VNN1, VTN

Gene set: Cholestasis intrahepatic of pregnancy
